Organism: Homo sapiens
Source: ChEA3 tissue library, other lower GI
Content: genes co-expressed with the factor in samples of this tissue

Co-expressed genes (300):
SNRPB, RTRAF, H2AZ1, CHCHD10, SNRPG, GPATCH4, RBMX2, MRPL9, PA2G4, ATP5MG, SNRPF, MRPL17, SNX17, SF3B6, TOMM22, UQCRH, MRPL51, PSMB4, PPIH, SNRPD2, AC010677.5, EIF3I, DDX39A, RPS14, TOMM5,
RPL23, PFDN2, COXFA4, RPS29, GSTO1, ATP5MC1, NSA2, PFDN5, POLR2G, DBI, ATP5PO, RPS25, RBM42, RPP25, TUBG1, RPS17, ENSA, MRPS16, NME1, UXT, COMMD6, LAMTOR4, RPL23P11, RPL23P2, NDUFB9,
MRPS15, ATP5MC2, RPS9, SOD1, SLC25A11, PSME2, CKLF, BANF1, ATP5MJ, NUDT5, RPS20, PIN4, HDDC2, RPL39, TRAPPC2L, RPS13, POLR2J, PARK7, NDUFAF2, HSPE1, SNRPB2, TOMM7, URM1, NME2, HSD17B10,
RPS27L, FARSA, LYAR, RPL38, SNRPC, RPL31, RPL30, ATP5PD, NHP2, TIMM8B, POLR2H, SNRPE, TRMT112, NUDT1, RPL41, ATOX1, NEDD8, CTC-260F20.3, UQCC2, RPL19, ERGIC3, CHCHD2, GSS, HIGD2A, TXN,
MRPL22, MICOS10, TOMM6, LSM7, PSMB5, RPL18, POLR2F, MRPL24, TMSB4XP4, PSMC3, EEF1B2, TXN2, NDUFB8, PSMA7, LSM4, PSMB1, MRPL20, HMOX2, PTRHD1, MRTO4, CKS2, RPL36AL, PAM16, COX7C, PHF5A,
RPS23, CINP, RPS21, ATP5MF, PSME1, APRT, GET3, ANAPC11, UBE2C, SAP18, AP2S1, DRG1, ELOF1, SNU13, SNRPD3, UBXN1, EIF3K, DNAJC19, RPL6, MEA1, UBE2T, MYL6B, COA4, SNRPD1, NDUFA12,
SEC61B, COX6B1, MRPL40, FAM32A, COX6C, RNASEH2A, PHPT1, TIMM44, STX10, RPL27A, IDH3G, CTNNBL1, WDR83OS, ELP6, CSNK2B, TADA3, RPS15A, SCNM1, PSMA6, LSM2, CLTA, TRAPPC1, NDUFS5, RPS28, RPL35A,
RPL5, PDCD5, BTF3, COX8A, SEC11A, SELENOW, ARFRP1, RUVBL1, MAGOH, DCTN3, RPL37, CDC20, G6PC3, NDUFA8, NACA, RPL29, PSMB3, MRPS18B, PSMB8, TXNDC17, AC097523.1, CMSS1, WASHC3, CCDC59, EIF2B3,
RRP9, SNRPA1, SEM1, VPS28, LYRM4, C8orf82, NDUFB7, COMMD4, TMEM14A, ATP5PF, COPS6, TMEM11, RNF7, UBE2S, SSBP1, NPM3, ZNRD2, STK16, ETFB, MRPL48, NDUFB11, COX7A2, TBCA, NGDN, TRAPPC4,
NDUFA11, FSAF1, COPE, PRMT1, BRK1, POLR2E, RPL36, FUNDC2, NSMCE1, ARL2, NAA38, CIAO2B, BABAM1, RPL23A, ATRAID, MRPL14, TIMM13, RPP21, COPS9, PSMB7, BEX3, PTRH2, GRWD1, TMEM256, UROD,
TMED9, TCEA2, MEAF6, RPL26L1, CNPY4, FIS1, RPL36A, ECSIT, BOLA2B, AIMP2, RPL34, DCTN2, TXNL4A, FRG1, AAAS, TUFM, PSMD13, MRPL16, NDUFB2, DHPS, SARNP, SGF29, HAX1, COX6A1, FIBP,
LSM3, FKBP11, TMA16, SLC25A6, CNPY3, MRPS21, DGUOK, TMEM18, SAC3D1, DDX49, EXOSC5, ARF5, GMPR2, UQCC5, ERH, RPS10, RWDD1, PSMB10, SPCS1, RHOG, COX7B, RPS5, PDAP1, RPL22L1, CHCHD1

Transcription factor: GTF3A (general transcription factor IIIA)
